# secretion by cell

Organism: Homo sapiens
Source: Gene Ontology annotations
Aspect: biological process
Further genes annotated only to more specific terms: 323
Evidence codes: IDA direct assay; IEA electronic annotation; IMP mutant phenotype; ISS sequence or structural similarity

The controlled release of a substance by a cell.

Genes annotated directly (8):
- ABCA12 (ATP binding cassette subfamily A member 12): involved in, IMP (occurs in keratinocyte; has input lipid) PMID:16007253
- TYRO3 (TYRO3 protein tyrosine kinase): involved in, ISS
- STX1A (syntaxin 1A): involved in, IDA PMID:12130530
- FURIN (furin, paired basic amino acid cleaving enzyme): involved in, IDA PMID:8615794
- USE1 (unconventional SNARE in the ER 1): involved in, ISS PMID:16354670
- CKLF (chemokine like factor): involved in, IDA PMID:11415443
- PCSK5 (proprotein convertase subtilisin/kexin type 5): involved in, IEA
- PCSK6 (proprotein convertase subtilisin/kexin type 6): involved in, IDA PMID:8615794; IEA

Identifier: GO:0032940
Synonyms: cellular secretion
Parent terms: is a secretion; is a export from cell
Child terms with annotated genes: exocytosis (197); protein secretion (91); L-glutamine secretion (2); glutamate secretion (6); signal release (135); catecholamine secretion (2); secretion by lung epithelial cell involved in lung growth (2); extracellular matrix constituent secretion (2)
